# PMC8556257-41420 2021 710 MOESM3 ESM.xlsx-up-ID

Organism: Homo sapiens
Source: Enrichr library Rummagene signatures
Set type: gene sets mined from supplementary tables of open-access papers
Resource: https://rummagene.com/

Labelled up (180):
ADPRHL1, OSGIN1, ENC1, PFKFB3, TOM1, SDSL, THAP3, CPNE3, VGF, ZNF354B, AMFR, CT45A10, SOX18, HS1BP3, CREBBP, DMWD, YIF1A, SUPT6H, SLC43A2, RBM12, TEX264, JPH3, RILP, INSIG1, TNC,
KTI12, HOMER3, CDR2L, CT45A1, SLC25A46, BACE1, SKIC3, CRYL1, RBM38, ZNF579, NDUFV1, GAL, SNAP29, GCC1, RBM42, MYZAP, CAV2, GNAI2, COX5A, ZNF185, ABHD17C, MAPK8IP1, DENR, RNF135, MSN,
CHST3, PREB, PROM1, APBB3, FOXD1, LURAP1L, FAM131C, LRRC24, RENBP, NEBL, ADIPOR1, MAEA, DLGAP4, PCBD1, CT45A6, SCD, PKD1L2, DOCK11, DNAJA4, RHOD, SLC7A5, LSM4, SORBS3, RAB3IL1, FOXD4L1,
FOXD4, BSN, MED12, ORMDL2, ZNF511, PCBP4, DNASE1, LAMTOR3, TMEM151A, MYOF, B4GALT7, AP1M2, GDF15, ISY1, TNFRSF10D, SYNE4, TNFRSF10A, GREB1, FIGNL1, SULF2, TMEM198, CAVIN3, ZNF444, GRWD1, OBSL1,
SCN4A, ARCN1, GABPB2, SRMS, RBPMS2, DPYSL2, CT45A7, TOX2, ADGRG1, CT45A3, FOXD4L4, PINK1, WDR91, CPLX1, LRRC27, HMOX1, CT45A2, PPP1R3F, NOSIP, PCDH1, UPP1, SAC3D1, RHOC, ISY1-RAB43, RASSF5,
TPX2, VPS4A, GATA4, CT45A5, CHPF, DPM2, ZFP1, TNFRSF10C, ZNF395, TBX2, DUSP15, SLC35A4, SCAMP1, PROB1, TNFRSF10B, NPHS1, IFT43, HTRA2, CPEB4, HKDC1, FOXD4L6, FOXD4L3, GCOM1, HMGCL, RHOU,
EBP, FAM89B, ZNRD2, ARHGAP12, UPRT, KPTN, MDFIC, RAP2B, EPN2, AHNAK2, ECHDC1, FOXD4L5, DCTN3, PPIL6, TUT1, CHCHD10, CT45A9, CT45A8, YBX2, COASY, MRPL52, RABGEF1, POLR1H, MON1B, KCTD5,
LY6K, HSPB8, KCP, SYS1, POLR2M

Study: PMC8556257
